DNA-binding transcription factor activity
Candida tropicalis MYA-3404, Gene Ontology annotations

A transcription regulator activity that modulates transcription of gene sets via selective and non-covalent binding to a specific double-stranded genomic DNA sequence (sometimes referred to as a motif) within a cis-regulatory region. Regulatory regions include promoters (proximal and distal) and enhancers. Genes are transcriptional units, and include bacterial operons.

Identifier: GO:0003700
Synonyms: DNA binding transcription factor activity; gene-specific transcription factor activity; sequence-specific DNA binding transcription factor activity
Parent terms: is a transcription regulator activity
Child terms with annotated genes: DNA-binding transcription factor activity, RNA polymerase II-specific (92); DNA-binding transcription activator activity (43); DNA-binding transcription repressor activity (8)
Aspect: molecular function
Evidence codes: IEA electronic annotation

Genes annotated directly: enables, IEA (75):
AGE2 AHR1 ASH1 BCR1 BRG1 CAP1 CAP4 CPH1 CPH2 CRZ1 CTA8 CTRG_00389 CTRG_00904 CTRG_01401 CTRG_01522 CTRG_01953 CTRG_03210 CTRG_03475 CTRG_03961 CTRG_04130 CTRG_05302 CTRG_05980 CUP2 CUP9 EFH1
FCR1 FCR3 FHL1 FKH2 GAT1 GCN4 GLN3 GRF10 GZF3 HAC1 HAP2 HAP43 HAP5 HCM1 HFL1 INO2 MAC1 MBP1 MET28 MET4 MIG1 MSS11 MTLA1 NDT80 NRG1
PHO4 RBF1 RCA1 REP1 RFG1 RFX2 SFL1 SFL2 SFU1 SIN3 SKN7 SKO1 STP1 STP2 SUA72 SWI4 SWI6 TBP1 TEC1 TYE7 UME6 UME7 WOR1 YOX1 ZCF32

Further genes annotated to more specific terms (95):
ADR1, ARG81, ARG83, ARO80, ASG1, CRZ2, CTA4, CTA7, CTF1, CTRG_00538, CTRG_01279, CTRG_01548, CTRG_01992, CTRG_02152, CTRG_02271, CTRG_02369, CTRG_02712, CTRG_02866, CTRG_02872, CTRG_03606, CTRG_04538, CTRG_04539, CTRG_04782, CTRG_05934, CWT1,
CZF1, DAL81, ECM22, FGR15, FGR27, FLO8, GAL4, HAL9, LEU3, LYS14, LYS142, LYS143, LYS144, MRR1, MRR2, MSN4, NGS1, OFI1, PPR1, PUT3, RFX1, RGT1, RIM101, RME1, ROB1,
RPN4, RTG1, RTG3, SEF1, SEF2, SFP1, STB5, SUC1, SUT1, TAC1, TEA1, UGA3, UGA32, UGA33, UPC2, WAR1, WOR2, ZCF1, ZCF10, ZCF11, ZCF13, ZCF14, ZCF15, ZCF16, ZCF17,
ZCF19, ZCF20, ZCF21, ZCF22, ZCF23, ZCF24, ZCF25, ZCF26, ZCF27, ZCF29, ZCF3, ZCF30, ZCF31, ZCF38, ZCF39, ZCF4, ZCF5, ZCF8, ZCF9, ZNC1
